Disease: Okihiro syndrome due to a point mutation
Species: Homo sapiens
Database: Orphanet rare diseases and associated genes
Identifier: ORPHA:261647
Parent terms: is a Okihiro syndrome

Associated genes (1):
- SALL4 (spalt like transcription factor 4): disease-causing germline mutation(s), PMID:16086360 PMID:20301547
